Organism: Acinetobacter baumannii AB5075
Source: iModulonDB, dataset precise139
Method: independent component analysis of an RNA expression compendium
Expression variance explained: 0.06%

Member genes:
- ABUW_0878: hypothetical protein
- ABUW_1095: hypothetical protein
- ABUW_1096: hypothetical protein
- ABUW_1275: hypothetical protein
- ABUW_1412: hypothetical protein
- ABUW_1413: hypothetical protein
- ABUW_1419: hypothetical protein
- ABUW_1518: acetyltransferase, gnat family [Translation, ribosomal structure and biogenesis]
- ABUW_1641: hypothetical protein
- ABUW_1650: hypothetical protein
- ABUW_1658: hypothetical protein
- ABUW_1901: hypothetical protein
- ABUW_1946: hypothetical protein
- ABUW_2004: hypothetical protein
- ABUW_2017: hypothetical protein
- ABUW_2546: 2Fe-2S ferredoxin-type domain-containing protein [Energy production and conversion]
- ABUW_2694: hypothetical protein
- ABUW_2919: hypothetical protein
- ABUW_2938: hypothetical protein
- ABUW_3187: hypothetical protein
- ABUW_3771: acyl carrier protein [Lipid transport and metabolism]

iModulon: Unc-12 iModulon
Function: Uncharacterized iModulon 12
Category: Uncharacterized
